# excretory cell (part 1 of 2)

Organism: Caenorhabditis elegans
Source: WormBase anatomy annotations

H-shaped cell associated with the excretory system, largest cell in C. elegans.

Genes expressed here (222):
- aak-2 (5'-AMP-activated protein kinase catalytic subunit alpha-2): WBPaper00006525; WBPaper00032396; WBPaper00044832; 1 more | enriched, WBPaper00037950
- aakg-5: WBPaper00044832
- aat-1: WBPaper00006525; WBPaper00060013 | enriched, WBPaper00037950
- abf-2: WBPaper00005130 | enriched, WBPaper00065841
- abts-2: WBPaper00006525; WBPaper00025075 | enriched, WBPaper00037950; WBPaper00065841
- acs-3: WBPaper00037667
- act-5: WBPaper00025171 | enriched, WBPaper00065841
- aip-1: WBPaper00049177
- alh-10: enriched, WBPaper00037950; WBPaper00061340; WBPaper00061651; 1 more
- anp-1: WBPaper00006525 | enriched, WBPaper00037950; WBPaper00065841
- apl-1: WBPaper00037623
- apr-1: WBPaper00003991
- aqp-2: WBPaper00029039 | enriched, WBPaper00061340
- aqp-3: WBPaper00029039
- aqp-8: WBPaper00029039; WBPaper00051418 | enriched, WBPaper00037950
- arf-6: WBPaper00024631
- B0285.6: WBPaper00005281 | enriched, WBPaper00037950; WBPaper00065841
- B0554.5 (UNC93-like protein MFSD11): WBPaper00029055 | enriched, WBPaper00037950; WBPaper00065841
- best-13 (Bestrophin homolog 13): WBPaper00006525 | enriched, WBPaper00037950; WBPaper00061340
- best-3: WBPaper00006525 | enriched, WBPaper00037950; WBPaper00065841
- bicd-1: WBPaper00037977; WBPaper00044287 | enriched, WBPaper00037950
- bli-5: WBPaper00027125
- blos-1 (Biogenesis of lysosome-related organelles complex 1 subunit 1): WBPaper00029055; WBPaper00031532 | enriched, WBPaper00037950
- blos-2: enriched, WBPaper00037950; WBPaper00061340; WBPaper00061651
- C06G1.1: WBPaper00045871
- C33A11.2: uncertain, WBPaper00044287
- C35B1.5: enriched, WBPaper00037950; WBPaper00061651
- cah-4: WBPaper00035094; WBPaper00038260; WBPaper00040634 | enriched, WBPaper00037950; WBPaper00061651; WBPaper00065841
- catp-5: WBPaper00035239; WBPaper00053837
- catp-7: WBPaper00053837
- cdh-3: WBPaper00002636 | enriched, WBPaper00061340
- ceh-37: WBPaper00006146 | enriched, WBPaper00037950; WBPaper00061340; WBPaper00065841
- ceh-54: enriched, WBPaper00037950 | uncertain, WBPaper00029055
- ceh-6: WBPaper00004617; WBPaper00029055 | enriched, WBPaper00037950; WBPaper00061340; WBPaper00065841
- cft-1: WBPaper00006525 | enriched, WBPaper00037950; WBPaper00061340; WBPaper00065841
- cgt-1 (Ceramide glucosyltransferase 1): WBPaper00032934 | enriched, WBPaper00037950; WBPaper00061340
- chpf-2: WBPaper00048801 | enriched, WBPaper00037950; WBPaper00061340; WBPaper00061651; 1 more
- clh-3: WBPaper00003797; WBPaper00004423
- clh-4: WBPaper00003797; WBPaper00004423 | enriched, WBPaper00037950; WBPaper00061340; WBPaper00065841
- clp-4: WBPaper00040962 | enriched, WBPaper00037950
- clp-7: WBPaper00040962
- cnx-1: WBPaper00006525; WBPaper00026928 | enriched, WBPaper00037950; WBPaper00061340
- crp-1: WBPaper00025137 | enriched, WBPaper00037950
- crt-1: WBPaper00004858
- cyc-2.1 (Cytochrome c 2.1): WBPaper00042543
- cyk-1: WBPaper00050285 | enriched, WBPaper00037950
- cyk-3 (Ubiquitin carboxyl-terminal hydrolase cyk-3): WBPaper00004933
- daf-15: WBPaper00024450
- daf-8: WBPaper00035610
- daf-9: WBPaper00005054
- dgn-1: WBPaper00027321
- E04F6.4: enriched, WBPaper00037950; WBPaper00061340; WBPaper00061651; 1 more
- ebax-1: WBPaper00029323
- elpc-2 (Elongator complex protein 2): WBPaper00056918
- erm-1: WBPaper00006525; WBPaper00024233 | enriched, WBPaper00061340
- exc-5: WBPaper00004746; WBPaper00005032 | enriched, WBPaper00037950
- exc-6: WBPaper00046580 | enriched, WBPaper00037950; WBPaper00061340
- exc-7: WBPaper00005833
- F23A7.4: enriched, WBPaper00061651; WBPaper00065841
- F44B9.10: WBPaper00006525 | enriched, WBPaper00037950; WBPaper00061340; WBPaper00061651; 1 more
- F44D12.2: enriched, WBPaper00037950; WBPaper00061340; WBPaper00061651; 1 more
- F46H5.3: enriched, WBPaper00037950; WBPaper00061340; WBPaper00061651
- F49C12.12: enriched, WBPaper00061340; WBPaper00061651
- F49C12.6: WBPaper00029055 | enriched, WBPaper00037950; WBPaper00061340; WBPaper00061651; 1 more
- far-7: WBPaper00035306 | enriched, WBPaper00037950
- flcn-1: WBPaper00042236
- gcc-1: WBPaper00006525; WBPaper00030963
- gck-3 (Germinal center kinase 3): WBPaper00024923; WBPaper00030813 | enriched, WBPaper00037950
- glb-10: WBPaper00038444
- glt-3: WBPaper00030901 | enriched, WBPaper00037950; WBPaper00061340; WBPaper00065841
- glt-6: WBPaper00005281 | enriched, WBPaper00037950; WBPaper00061340; WBPaper00065841
- gly-11: WBPaper00044287
- gon-1: WBPaper00048391 | enriched, WBPaper00061340
- gon-14: WBPaper00024213
- gpa-12 (Guanine nucleotide-binding protein alpha-12 subunit): WBPaper00006266
- gpdh-2: WBPaper00028383 | enriched, WBPaper00037950
- gsa-1: WBPaper00002824
- gst-36: enriched, WBPaper00037950; WBPaper00061340; WBPaper00061651; 1 more
- gst-44: WBPaper00006263
- gtl-2: WBPaper00026597; WBPaper00031896; WBPaper00038410 | enriched, WBPaper00037950; WBPaper00065841
- hil-1: WBPaper00005366
- hlh-11: WBPaper00035331; WBPaper00060683 | enriched, WBPaper00037950; WBPaper00061340
- hmgr-1: WBPaper00045369
- hsp-17: WBPaper00060685 | enriched, WBPaper00061340
- hsp-90 (Heat shock protein 90): WBPaper00043909
- ifa-1: WBPaper00006137
- ifa-4: WBPaper00053796 | enriched, WBPaper00037950; WBPaper00061340; WBPaper00065841
- ifb-1: WBPaper00006525; WBPaper00006137; WBPaper00006428 | enriched, WBPaper00037950; WBPaper00061340; WBPaper00065841
- ifc-2: WBPaper00056896 | enriched, WBPaper00037950; WBPaper00061340; WBPaper00065841
- inft-2: WBPaper00050285
- inx-12 (Innexin-12): WBPaper00005286 | enriched, WBPaper00037950; WBPaper00061340; WBPaper00061651; 1 more
- inx-13: WBPaper00005286; WBPaper00006525 | enriched, WBPaper00037950; WBPaper00061340; WBPaper00061651; 1 more
- itr-1: WBPaper00003819; WBPaper00004568
- jun-1: WBPaper00029055 | uncertain, WBPaper00042262
- K10B2.4: WBPaper00031532 | enriched, WBPaper00037950; WBPaper00061340
- kal-1: WBPaper00004727; WBPaper00005236
- kdin-1: WBPaper00024370
- kgb-1: WBPaper00046151
- kin-18: WBPaper00006525; WBPaper00005033
- klo-1: WBPaper00037943 | enriched, WBPaper00061651; WBPaper00065841
- lat-2: WBPaper00035406
- lea-1: WBPaper00062379
- let-19: WBPaper00024228
- let-4: WBPaper00040698
- let-526: WBPaper00040473
- let-653: uncertain, WBPaper00049934
- lin-25: WBPaper00003330
- lin-52: WBPaper00031532
- lips-15: enriched, WBPaper00037950; WBPaper00061340; WBPaper00061651; 1 more
- lnkn-1: WBPaper00006525; WBPaper00038444; WBPaper00046064
- marg-1: uncertain, WBPaper00046090
- mbl-1: WBPaper00032367
- mca-1: enriched, WBPaper00037950; WBPaper00061340; WBPaper00061651; 1 more
- mec-6: WBPaper00005591
- mfsd-8.1: WBPaper00006525 | enriched, WBPaper00065841
- mir-58.1: WBPaper00036050
- mir-71: WBPaper00036050
- mir-80: WBPaper00044166
- mlc-6: enriched, WBPaper00037950; WBPaper00061340; WBPaper00061651; 1 more
- mml-1: WBPaper00049450
- myrf-1: WBPaper00006525; WBPaper00040293
- myrf-2: WBPaper00040986
- nas-31: WBPaper00006525; WBPaper00035910 | enriched, WBPaper00037950; WBPaper00065841
- nck-1: WBPaper00006525; WBPaper00032514; WBPaper00038275
- ncr-1: WBPaper00024550
- ndk-1: WBPaper00006525 | enriched, WBPaper00061340; WBPaper00061651
- nhr-31: WBPaper00035075 | enriched, WBPaper00061340
- nhr-41: WBPaper00006412; WBPaper00029055
- nhr-43: WBPaper00027683; WBPaper00029055
- nhr-62 (NR LBD domain-containing protein;Nuclear hormone receptor family member nhr-62): WBPaper00044037
- nhr-67 (Nuclear hormone receptor family member nhr-67): WBPaper00035106
- nhr-91 (Nuclear hormone receptor family member nhr-91): WBPaper00006412
- nhx-5: WBPaper00005421
- nhx-9: WBPaper00005421 | enriched, WBPaper00037950; WBPaper00061340; WBPaper00065841
- nog-1: WBPaper00044873
- npr-1: WBPaper00005512
- nrfl-1: WBPaper00006525 | enriched, WBPaper00037950; WBPaper00061340
- nsy-4: WBPaper00028384
- oga-1 (protein O-GlcNAcase): uncertain, WBPaper00005281
- pacs-1: WBPaper00026667
- par-3: WBPaper00045599
- par-6: WBPaper00045599
- pck-3: WBPaper00045599
- pgp-11: WBPaper00006525; WBPaper00024561 | enriched, WBPaper00037950; WBPaper00065841
- pgp-12: WBPaper00006525; WBPaper00024561; WBPaper00026805; 1 more | enriched, WBPaper00065841
- pgp-3: WBPaper00006525; WBPaper00002180; WBPaper00024561 | enriched, WBPaper00037950; WBPaper00061340; WBPaper00065841
- pgp-4 (P-GlycoProtein related): WBPaper00006525; WBPaper00024561 | enriched, WBPaper00037950
- phy-2: WBPaper00026596
- pigv-1: WBPaper00046712
- plep-1: WBPaper00048657 | enriched, WBPaper00037950
- plr-1: WBPaper00046126 | enriched, WBPaper00037950
- plx-2: WBPaper00006490
- pros-1 (Homeobox protein prospero homolog 1): WBPaper00029055; WBPaper00041965; WBPaper00046864; 1 more | enriched, WBPaper00037950; WBPaper00061340
- pxn-1: WBPaper00046086
- R07E5.7: WBPaper00006525; WBPaper00038444 | enriched, WBPaper00037950; WBPaper00061340
- R09H10.7: enriched, WBPaper00037950; WBPaper00061340; WBPaper00061651; 1 more
- R13H4.5: partial, WBPaper00005281
- rab-19: WBPaper00044287
- ral-1: WBPaper00006525 | enriched, WBPaper00037950; WBPaper00061340
- rcan-1: WBPaper00050471 | enriched, WBPaper00037950
- ric-19 (Resistance to inhibitors of cholinesterase protein 19): WBPaper00004371
- rig-4 (Protein sidekick homolog): WBPaper00033047
- rpl-10L: WBPaper00005281 | enriched, WBPaper00061340
- rpn-10: WBPaper00049177
- rrc-1: WBPaper00029289
- scyl-1: WBPaper00059585
- slc-9B.1: WBPaper00005281 | enriched, WBPaper00037950; WBPaper00061340; WBPaper00065841
- sma-1: WBPaper00003094 | enriched, WBPaper00065841
- sma-5: WBPaper00025246 | enriched, WBPaper00061340
- sma-9: WBPaper00006346
- smf-1: WBPaper00035236
- smf-3: WBPaper00035236
- smn-1: WBPaper00003775
- snf-12: WBPaper00038424
- srm-3: WBPaper00053510
- srr-4: WBPaper00053510 | enriched, WBPaper00037950
- srr-6: WBPaper00006525 | uncertain, WBPaper00053510
- srr-8: WBPaper00053510
- srv-1: WBPaper00006525; WBPaper00053510 | enriched, WBPaper00037950; WBPaper00061340; WBPaper00065841
- sulp-1: WBPaper00025075
- sulp-4: WBPaper00025075 | enriched, WBPaper00037950; WBPaper00061340; WBPaper00065841
- sulp-5: WBPaper00006525; WBPaper00025075 | enriched, WBPaper00037950; WBPaper00061340
- sulp-8: WBPaper00025075 | enriched, WBPaper00037950; WBPaper00065841
- sur-5: WBPaper00003142
- svh-5: WBPaper00006525; WBPaper00029055
- T28H11.8: WBPaper00029055 | enriched, WBPaper00037950; WBPaper00061340; WBPaper00065841
- tat-2: WBPaper00035064
- top-1: WBPaper00040927
- tra-3: WBPaper00040962
- ttr-20: enriched, WBPaper00061340; WBPaper00061651; WBPaper00065841
- twk-36: WBPaper00004644 | enriched, WBPaper00037950; WBPaper00065841
- ugt-8: WBPaper00006525 | enriched, WBPaper00037950; WBPaper00065841
- unc-115: WBPaper00003196
- unc-53: WBPaper00005353; WBPaper00032514 | enriched, WBPaper00037950
- unc-71: WBPaper00005955
- unc-73: WBPaper00003027
- vha-1: WBPaper00002899; WBPaper00040818 | enriched, WBPaper00037950; WBPaper00061340
- vha-10: enriched, WBPaper00061340; WBPaper00061651; WBPaper00065841
- vha-11: WBPaper00004341; WBPaper00003195 | enriched, WBPaper00037950; WBPaper00061340; WBPaper00061651; 1 more
- vha-12: WBPaper00006525; WBPaper00040818 | enriched, WBPaper00037950; WBPaper00061340; WBPaper00061651; 1 more
- vha-13: WBPaper00006525 | enriched, WBPaper00061340; WBPaper00061651; WBPaper00065841
- vha-14 (V-type proton ATPase subunit D): enriched, WBPaper00037950; WBPaper00061340; WBPaper00061651; 1 more
- vha-15: enriched, WBPaper00037950; WBPaper00061340; WBPaper00061651; 1 more
- vha-16: WBPaper00006525 | enriched, WBPaper00061340; WBPaper00061651
- vha-17: WBPaper00026591 | enriched, WBPaper00061340
- vha-19: WBPaper00041266 | enriched, WBPaper00037950; WBPaper00061340
- vha-2: WBPaper00002899 | enriched, WBPaper00061340
- vha-20 (Renin receptor-like C-terminal transmembrane spanning segment domain-containing protein): WBPaper00049011 | enriched, WBPaper00037950; WBPaper00061340; WBPaper00065841
- vha-3: WBPaper00003195 | enriched, WBPaper00037950; WBPaper00061340; WBPaper00065841
- vha-4: WBPaper00002899 | enriched, WBPaper00037950; WBPaper00061340; WBPaper00061651
- vha-5: WBPaper00004601; WBPaper00004842; WBPaper00027697 | enriched, WBPaper00037950; WBPaper00061340; WBPaper00061651; 1 more
- vha-6: WBPaper00051450
- vha-8 (V-type proton ATPase subunit E): WBPaper00001752; WBPaper00006525; WBPaper00006007; 1 more | enriched, WBPaper00037950; WBPaper00061340; WBPaper00061651; 1 more
- vha-9: enriched, WBPaper00061340; WBPaper00061651
- vtip-1: WBPaper00006525 | enriched, WBPaper00037950; WBPaper00061340
- wnk-1: WBPaper00005281; WBPaper00030813
- xdh-1: WBPaper00059258 | enriched, WBPaper00065841
- Y18D10A.23 (Amino acid transporter transmembrane domain-containing protein): WBPaper00005281 | enriched, WBPaper00037950; WBPaper00065841
- Y48A6B.8: WBPaper00006525 | enriched, WBPaper00065841
- Y55B1BL.1: enriched, WBPaper00037950; WBPaper00061340; WBPaper00061651; 1 more
- Y7A9A.1: enriched, WBPaper00037950; WBPaper00061340; WBPaper00061651; 1 more
- ZK795.3: WBPaper00006525; WBPaper00025169

Genes expressed here: WBPaper00005281 (9):
- F54C9.7 (uncharacterized protein)
- Y70G10A.3 (Solute carrier organic anion transporter family member)
- svh-2 (Tyrosine-protein kinase receptor svh-2)
- R12C12.6 (TMEM9 protein;Transmembrane protein 9)
- rplp-2.2 (Large ribosomal subunit protein P2)
- mcm-2 (DNA replication licensing factor MCM2)
- set-17 (Histone-lysine N-methyltransferase set-17)
- iff-2 (Eukaryotic translation initiation factor 5A-2)
- snrp-200 (U5 small nuclear ribonucleoprotein 200 kDa helicase)

Genes expressed here: WBPaper00006525 (135):
nrd-1 rpn-7 larp-1 rgs-1 F48E8.3 pinn-1 Y53C12B.1 gon-2 sahd-1 dnj-9 sdhb-1 cts-1 ipla-1 pptr-1 nhr-17 F13B12.1 sdha-1 lis-1 nath-10 ham-3 spin-1 F53E10.1 nifk-1 erd-2.1 hmg-11
mak-1 T04B8.5 eif-3.E pad-1 T28C6.7 lrp-2 vps-37 nra-4 clh-6 kin-1 eif-3.H nduf-9 rap-2 rrf-3 uig-1 ddx-17 snr-5 rpl-34 sft-4 C11D2.4 cpna-2 prel-1 tap-1 R07E5.4 rpl-9
gck-4 spot-1 hrg-13 fkb-6 erfa-3 ttc-7 cdh-4 ppk-2 ndua-5 sur-6 lin-13 lias-1 sin-3 fat-2 paa-1 rps-21 eif-6 uggt-1 tre-4 ucr-2.2 rps-29 adk-1 hsp-1 smk-1 rpl-32
C08B6.8 hda-1 dnj-12 eak-7 mig-38 dis-3 rpn-8 hum-5 mdt-6 dgk-4 let-721 asna-1 djr-1.2 vig-1 gda-2 Y54G2A.18 snf-3 tbb-2 daam-1 mnr-1 rpn-5 got-1.2 kin-19 ddx-19 abcf-2
M106.3 rps-27 Y47G6A.7 copb-1 tsn-1 rps-17 vav-1 hinf-1 atp-2 rpl-23 him-17 rbm-28 rgl-1 F53B1.2 pad-2 mrp-2 sel-9 sftb-2 uaf-2 dgk-1 ttyh-1 dcap-1 ugt-61 metl-1 pqbp-1.1
ife-4 gck-2 gsp-1 R11.3 ccm-3 cpsf-3 siah-1 sir-2.2 rpl-19 vps-52

Genes expressed here: WBPaper00006525 | enriched, WBPaper00061340 (7):
C10G8.8, C37C3.2, dyf-7, rpl-12, rpl-24, rpl-7A, rps-23

Genes expressed here: WBPaper00006525 | enriched, WBPaper00037950 (6):
phac-1 rab-6.2 rer-1 rhr-1 scav-3 srab-14

Genes expressed here: WBPaper00006525; WBPaper00038444 (4):
- pfd-1 (putative prefoldin subunit 1)
- cwc-15 (Spliceosome-associated protein CWC15 homolog)
- W09C5.1 (Ribosome biogenesis protein NSA2 homolog)
- yop-1 (Receptor expression-enhancing protein)

Genes expressed here: WBPaper00024952 (4):
nfya-1, nfya-2, nfyb-1, nfyc-1

Genes expressed here: WBPaper00029055 (19):
- atg-4.1 (Cysteine protease atg-4.1)

Identifier: WBbt:0005812
Parent terms: is a Cell; part of excretory system
Child terms with annotated genes: excretory canal (281)
